Organism: Mus musculus
Source: miEAA, TransmiR Transcription factors precursor

microRNAs (1):
- mmu-mir-6236

microRNA set: Mnx1
